Gene set: Xanthogranulomatous cholecystitis
Species: Homo sapiens
Database: Enrichr library Rare Diseases AutoRIF ARCHS4 Predictions
Set type: genes associated with a disease
Resource: https://amp.pharm.mssm.edu/geneshot/

Genes (200):
SIRPA, ITGAX, C5AR1, PILRA, ADORA2A, TYROBP, SLC43A2, KMO, IL1RN, NPC2, CYBB, ATP13A3, MGAT1, ARHGAP31, ACP5, TCIRG1, PLEKHM2, SLC2A6, ACP2, RELB, LAMP1, SOD2, HEXB, PPIF, TRAF1,
IFNGR2, ARHGEF11, PKD2L1, NINJ1, MYO9B, C1QA, IL1B, PIK3AP1, NFKB1, CH507-9B2.1, SDS, NIPAL4, CAPZB, PIK3R5, PLD3, CXCL3, CD68, TNFAIP2, SLC49A3, SPHK1, SLAMF8, SBNO2, PLEKHO2, FTL, PLEKHO1,
GNS, ADA2, CCR1, GRAMD1A, MAP2K3, LILRB5, ABCD1, FCER1G, CEBPB, TYMP, XXBAC-BPG116M5.17, SIGLEC9, EPOP, SPI1, KCNK13, HCK, NFKB2, ZC3H12A, CFB, PFKFB3, FERMT3, CTSA, SLC15A3, LILRB1, CXCL8,
EMILIN2, LILRB2, C1QC, CCR5, CD14, CTSL, FPR3, ABTB2, SRC, PIM3, NR1H3, VASP, TMEM127, RAB7B, NFKBIE, HMOX1, ICAM1, AMPD3, ADAP2, NPL, SIGLEC1, TREM2, LILRB4, RAB5C, IL10RA,
NUCB1, STAB1, MAPKAPK2, FTH1, ENG, FAM20C, TNFRSF1B, USP12, SLCO2B1, CD40, LHFPL2, MMP19, MAN2B1, GPR84, METRNL, FLVCR2, GM2A, PRKCD, RAB35, CAPG, IER3, CTSB, CYP27A1, FURIN, LGMN,
OSGIN1, FOSL2, LGALS9, PI4K2A, CTSD, GRN, TRIM25, RNASE1, ELL, PLA2G7, RNF19B, PLAUR, EHD1, GRINA, TLR2, VAC14, TMBIM1, UNC93B1, MMP9, CMKLR1, OGFR, PTPN1, BCL3, FUCA1, SPSB1,
ISY1-RAB43, RAPGEF1, CLEC5A, SH3BP1, ZMYND15, SQOR, IFI30, MSC, CD4, DHX58, TMEM51, IRAK2, OSCAR, TICAM1, CSF1R, MAFB, INSIG1, IL27, CTSZ, SLAMF7, MOB3C, VSIG4, SOCS3, GAA, DRAM1,
ZNF710, TPP1, CHMP4B, STK40, SNX9, FCGRT, ACSL1, C3AR1, CD274, CREG1, APOC1, RAB20, AP5B1, ARAP1, STX11, LITAF, FOLR2, LACTB, TOM1, PSAP, CD163, TNF, TNIP1, CCRL2, CYP1B1
